Organism: Homo sapiens
Source: Harmonizome dataset COSMIC Cell Line Gene CNV Profiles
Set type: cell line
Association: gene-cell line associations by copy number variation of gene across cell lines
Measurement: copy number variation by microarray

High copy number (230):
TAGLN3, PHLDB2, CD200R1, NECTIN3, LOC151760, MIR4446, CCDC54, C3orf52, ZBED2, SLC35A5, CCDC80, SPICE1, LINC00882, DUBR, PLCXD2, ABHD10, RMP64, CD200R1L, GTPBP8, NECTIN3-AS1, SIDT1, BOC, SLC9C1, TMPRSS7, MIR4796,
ATG3, CD96, GCSAM, MIR567, PDIA5, ISY1-RAB43, ACAD11, DNAJC13, SEC22A, CCDC14, UMPS, GP9, RAB43, NPHP3-ACAD11, MIR548A3, NPHP3, MYLK-AS1, CBLB, TIGIT, ATP6V1A, QTRT2, HACD2, ACP3, ALCAM, NAA50,
COPG1, CNBP, ZNF80, UBA5, MIR5704, MIR568, MIR5002, ADCY5, GRAMD1C, NPHP3-AS1, DRD3, MYLK, GAP43, CCDC191, ZDHHC23, ROPN1, ISY1, USF3, C3orf22, SNORA24, EEFSEC, KALRN, PLXNA1, RAB7A, ACAD9,
MCM2, ALDH1L1-AS2, DNAJB8, CFAP100, RUVBL1, CFAP92, PRR23E, KLF15, CHST13, PODXL2, ITGB5, GATA2, LINC01565, ABTB1, TXNRD3, UROC1, NUP210P1, MUC13, DNAJB8-AS1, LOC653712, SEC61A1, LOC90246, ZXDC, TPRA1, MGLL,
CHCHD6, RPN1, KBTBD12, EFCC1, SLC41A3, ALDH1L1, SNX4, SLC12A8, ALDH1L1-AS1, HEG1, CPNE4, MIR5092, ZNF148, FAM86JP, ALG1L1P, OSBPL11, ROPN1B, MIR548I1, SDHAP1, TNK2, TM4SF19-DYNLT2B, LINC00887, ZDHHC19, ATP13A3, FAM43A,
LSG1, UBXN7, LINC00885, MUC20, PPP1R2, PCYT1A, LRRC15, TFRC, SLC51A, ACAP2, MUC4, TM4SF19, GP5, CPN2, DYNLT2B, MIR5692C1, ATP13A3-DT, HES1, XXYLT1-AS2, XXYLT1, TMEM44-AS1, LOC100507391, TMEM44, CLCN2, DPPA2P3,
CHRD, THPO, POLR2H, FAM131A, EIF4G1, VWA5B2, AP2M1, HTR3C, DVL3, HTR3E, MAP3K13, PSMD2, EIF2B5, EHHADH, ECE2, MIR1224, EPHB3, LOC647323, MAGEF1, CAMK2N2, EHHADH-AS1, ABCF3, ALG3, SNORD66, C3orf70,
OPA1-AS1, VPS8, OPA1, MGC2889, ATP13A4, ATP13A5, PLAAT1, ACTL6A, NDUFB5, MRPL47, USP13, MFN1, KCNMB3, ZNF639, PEX5L, GNB4, CCDC39, TTC14, ZMAT3, SAMD7, PIK3CA, KCNMB2, LRRIQ4, LRRC31, LRRC34,
TERC, MYNN, ACTRT3, CD200, BTLA, LSAMP, ZBTB20-AS1, ZBTB20, SDHAP2, APOD, MIR570, TPRG1-AS2, LPP-AS2, FLJ42393, TPRG1, MB21D2, LPP, FGF12, SI, BCHE, SERPINI2, SLITRK3, SERPINI1, WDR49, GOLIM4,
PDCD10, ZBBX, MIR551B, EGFEM1P, MECOM

Low copy number (1):
- FAM86EP (family with sequence similarity 86 member E, pseudogene)

Set: OVCA433
Human epithelial ovarian cancer cell line. (BRENDA Tissue and Enzyme Source Ontology, BTO_0002566)
